# NR5A1 (nuclear receptor subfamily 5 group A member 1)

Organism: Homo sapiens
Source: ChEA3 tissue library, all tissues
Content: genes co-expressed with the factor in samples of this tissue

Co-expressed genes (300):
STAR, CYP11A1, CYP17A1, CYP21A2, SCARB1, CYP11B1, PEG3, SULT2A1, FDX1, SERPINA5, HSD3B2, DUSP9, FDXR, AHSG, INHA, GRAMD1B, MST1P2, MC2R, LYVE1, SLC47A1, BPIFB2, IGFBP1, TGFBR3, C7, SEMA4G,
CIMIP2B, POR, SERPINF2, DHCR24, ASGR1, ITIH2, GPC3, AGT, NOTUM, TNXA, ASGR2, SLC23A2, APOB, GNRHR, FGFR4, SERPIND1, C4A, SP5, NRK, C4B, A2M, TF, DHRS2, APOM, ITIH3,
SLC22A31, APOH, C2CD2, INHBB, HLF, MATN3, LDLR, RELN, SLC13A5, IHH, CD5L, AGFG2, SLC39A14, GASK1B, PROC, F2, C2, FREM2, MST1, ELP1, SOAT2, AMBP, COL27A1, KCNK3, AVPR1A,
F5, CFI, ACSL4, SNTB1, ABCC2, SLC17A9, HS6ST1, SMARCA1, C3, IGF2, PRODH2, CRLF1, NOMO1, SERPINA7, DHCR7, AC005077.14, SMLR1, FOXO4, TBX3, SCAP, NR0B2, SERPINA11, AOX1, C2orf72, ALDH3A2,
NEU4, OBSL1, ACSS3, ZNF275, CCDC183, C5, ISM2, NKD1, HS2ST1, VWCE, UGT2B10, DQX1, ATRN, C4B_2, SLC26A1, HYAL1, FREM1, TAB3, PIGZ, MBNL3, RRBP1, MAP3K5, PTPRH, MST1L, SEC23A,
APOA2, NOMO2, SERPINA1, CYP2W1, ALB, FGL1, EPO, ETV4, EML4, KCNQ1, CCL14, RP11-404G16.2, RPS6KA3, RAB17, FOXL2, GREB1, TRIM15, IGSF1, MAN1A1, GPT2, GLUD1, PCYT2, SERPINF1, PCSK9, SOAT1,
SLC5A9, CRYAA, FABP1, LRP5, SMIM10L2A, PHKA2, TMEM181, KHNYN, GATA6, TM9SF4, NID1, HNF4A, MLXIPL, NPC1, CP, F11, ITGA1, MRAP, SLC16A9, RBP1, ASPSCR1, DHH, RP11-903H12.5, SLC26A6, ADGRG6,
AFP, PCSK6, TM7SF2, AMH, MYO7A, LSS, RHOB, MERTK, TBC1D4, IL34, ITGA9, SLC12A4, UNC93A, MGARP, PAQR9, AS3MT, TRIM50, LAMB2, RHBG, CCN3, CYP21A1P, FBXO31, GATA4, EPHX1, PKD1P5,
FMO5, TM4SF5, MMP15, ENTPD6, FTCD, ALAS1, DGKK, SNORC, APOE, PLD1, LGR5, F10, HSD11B1, PNCK, HSPG2, KLB, SELENOP, MIMS2, PAH, CCM2L, GLTPD2, ITPR2, RP11-146E13.5, CUL7, SERPINA3,
ODAM, CIDEB, NOP9, COBLL1, MRO, UBFD1, ALDH4A1, RGN, ST3GAL4, ZSWIM5, MOGS, HNMT, GNS, DDB1, NR1H4, ANGPTL8, C11orf96, AGMAT, PDGFD, G6PC1, HGFAC, ABCC6P1, SOWAHC, QPRT, LMBR1L,
SSC4D, LRRC3, ABCC6, ARFGEF2, TKFC, ACIN1, SLC35F5, SLC40A1, OAF, VIL1, SLC39A7, HPN, EHBP1, PDIA6, TMEM94, MVD, P4HB, SLC38A3, ALAD, ERBB3, SNX5, MXRA7, GK, FOSL2, STAU1,
PAPSS2, EPB41L2, ORMDL3, FKBP10, PLCG1, SPTBN1, CYP51A1, HNF1A, RNF128, TMEM198, SSUH2, FGG, MCFD2, COASY, LGALS3BP, FGFR3, DCAF11, SQLE, ARHGEF40, PTTG1IP, HPGD, CHDH, RTKN, UGT2B27P, SLC6A8
